Organism: Canis lupus familiaris
Source: Gene Ontology annotations
Aspect: biological process
Evidence codes: IEA electronic annotation

Genes annotated directly (1):
- ZBTB7B (zinc finger and BTB domain containing 7B): involved in, IEA

GO term: negative regulation of CD8-positive, alpha-beta T cell differentiation
Any process that stops, prevents, or reduces the rate of CD8-positive, alpha-beta T cell differentiation.
Identifier: GO:0043377
Synonyms: down regulation of CD8-positive, alpha-beta T cell differentiation; down-regulation of CD8-positive, alpha-beta T cell differentiation; downregulation of CD8-positive, alpha-beta T cell differentiation; negative regulation of CD8-positive T lymphocyte differentiation; negative regulation of CD8-positive T-cell differentiation; negative regulation of CD8-positive T-lymphocyte differentiation
Parent terms: is a regulation of CD8-positive, alpha-beta T cell differentiation; is a negative regulation of alpha-beta T cell differentiation; is a negative regulation of CD8-positive, alpha-beta T cell activation
Regulates: negatively regulates CD8-positive, alpha-beta T cell differentiation
